Organism: Homo sapiens
Source: ChEA3 tissue library, heart
Content: genes co-expressed with the factor in samples of this tissue

Co-expressed genes (300):
CAMKK2, PPM1M, IFFO1, NADK, HDAC7, TMEM219, HDAC10, GHDC, INF2, GPX1, RNPEP, SLC39A1, LY6E, MMP17, TRIP6, SMPD2, VKORC1, BSDC1, VAT1, NDOR1, NAT9, TMEM150A, TPD52L2, ABHD4, GNL1,
PNPLA6, BAX, FBF1, STARD3, SIRT7, ARMC7, GPR137, TSPAN17, SHFL, UBE2Z, AGTRAP, RBCK1, GMPPA, DGKQ, ZFPL1, SWI5, COASY, UNC45A, WRAP73, GAL3ST4, GRB2, FKBP8, CLSTN1, ROBO3, SNAPC2,
AP2M1, MANBAL, TMEM250, VILL, GPR108, SNX33, NCLN, RECQL5, ZNF668, PLCB3, TRMT2A, RHBDD3, GMDS, CCDC51, ZNF408, AUP1, USP20, ACD, FAM50A, CORO1B, NELFB, SUMF2, POLL, GPX4, UBAC2,
TRIM65, TPRA1, CAPZB, ARHGEF1, SHISA5, AKT1S1, MAPK3, MAN1B1, TBC1D13, SDF4, PGLS, MGAT4B, TFE3, PES1, GMPR2, FKBPL, SLC75A1, RHOC, TMEM222, STK11IP, SSH3, BORCS8-MEF2B, VASP, TRAF7, ZDHHC8,
TMEM59L, ZFAND2B, NPR2, FBXL6, GANAB, GAA, GNB2, TTC7A, RNF167, C11orf68, IQSEC2, PRKD2, RFNG, YIF1B, KPTN, WDR46, SNX8, HECTD3, GDPD5, LMF2, PIAS3, FAM234A, PEF1, LHPP, STK32C,
LIME1, REXO4, STYXL1, EXOSC5, MARVELD1, ZNF212, BBC3, OTUD5, CD320, B4GALT7, TRMT61A, RABAC1, IDUA, TADA3, NCDN, SPSB2, KATNB1, CTSA, ARMC6, GAREM2, TRAPPC14, RNF135, TBC1D10A, SNAPC4, SLC25A22,
AP2A1, MAP2K2, RMDN3, B4GALT2, AMDHD2, PEPD, GLT8D1, MMS19, RFXANK, ZNF707, C8orf58, RETREG2, TBCB, ZMYND19, ABHD14B, TBC1D9B, TBC1D2, ARFIP2, SPRN, GFUS, SAXO4, MFGE8, PLEKHO2, LMAN2, BRMS1,
ENTREP3, SNX17, CASTOR1, RHBDF1, STX5, VPS26B, DCTD, CDR2L, PIH1D1, ATP13A1, PTPN23, CXXC1, SLC35H1, POLDIP3, PPP2R5D, MICAL1, EIF3I, NMI, RIC8A, CTIF, RAB24, CCM2, PLOD3, CTTN, CHMP1A,
PLEKHG4, TMEM54, MEPCE, STIMATE, ITPA, ZNF263, STX10, SLC12A9, BCAP31, RAB34, NRBP1, SLC38A10, ZDHHC12, SHKBP1, TMEM175, AP5Z1, PPOX, DDOST, ERCC2, SORBS3, NECAP2, MAPK7, RAB13, DCPS, LZTR1,
SCAF1, ZGLP1, FCHSD1, TMEM115, GUK1, PPP1R14B, RHOG, ABCC1, TCEA2, AP2S1, ZNF777, PMM1, PPIL2, NUMBL, GRN, KCTD5, B3GAT3, SPHK2, AP2A2, URM1, NAGLU, SLC45A3, ARPC3, INO80E, DDB2,
CLCN7, PIDD1, R3HDM4, TP53, GSS, COG4, CDIPT, NAALADL1, RGS19, TSNARE1, NPDC1, TBC1D10B, IGSF8, HGH1, TMEM208, TAX1BP3, CBLN3, KLF16, MIER2, CDC42EP1, PRELID1, RPUSD1, PYCARD, BOP1, CD99,
LDLRAP1, TMEM234, C1QTNF12, MTHFSD, PSMB5, REEP4, FEZ1, ABHD17C, AGAP3, GPAT4, TRPC4AP, EHD2, ANKRD13B, STAT6, DDX49, ARF5, LSM14B, INPP5E, PRPF19, TBL3, STX4, DDRGK1, PIP5K1C, S100A6, DPM2

Transcription factor: RARG (retinoic acid receptor gamma)
